Organism: Rattus norvegicus
Source: Alliance of Genome Resources disease annotations
Evidence codes: IAGP association of genotype and phenotype; IEA electronic annotation; IEP expression pattern

Associated genes (21):
- Jun (Jun proto-oncogene, AP-1 transcription factor subunit): marker via orthology, IEA based on JUN (Hsa)
- Pdcd10 (programmed cell death 10): marker via orthology, IEA based on PDCD10 (Hsa)
- Pik3r1 (phosphoinositide-3-kinase regulatory subunit 1): implicated via orthology, IEA based on PIK3R1 (Hsa)
- Rrm2 (ribonucleotide reductase regulatory subunit M2): implicated, IAGP PMID:15942940
- Cd55 (CD55 molecule (Cromer blood group)): marker via orthology, IEA based on CD55 (Hsa)
- Angpt1 (angiopoietin 1): marker via orthology, IEA based on ANGPT1 (Hsa)
- Mapk3 (mitogen activated protein kinase 3): implicated via orthology, IEA based on MAPK3 (Hsa)
- Tsg101 (tumor susceptibility 101): implicated via orthology, IEA based on TSG101 (Hsa)
- Tp53 (tumor protein p53): marker via orthology, IEA based on TP53 (Hsa) | implicated via orthology, IEA based on TP53 (Hsa)
- Ebag9 (estrogen receptor binding site associated antigen 9): marker via orthology, IEA based on EBAG9 (Hsa)
- Axin2 (axin 2): implicated via orthology, IEA based on AXIN2 (Hsa)
- Ptges (prostaglandin E synthase): marker via orthology, IEA based on PTGES (Hsa)
- Tgfbr3 (transforming growth factor beta receptor 3): marker via orthology, IEA based on TGFBR3 (Hsa)
- Angpt2 (angiopoietin 2): marker via orthology, IEA based on ANGPT2 (Hsa)
- Mapk1 (mitogen activated protein kinase 1): implicated via orthology, IEA based on MAPK1 (Hsa)
- Bet1l (Bet1 golgi vesicular membrane trafficking protein-like): marker via orthology, IEA based on BET1L (Hsa)
- Irf1 (interferon regulatory factor 1): implicated, IAGP PMID:19075038
- Kras (KRAS proto-oncogene, GTPase): implicated, IAGP PMID:10775052
- Gpx3 (glutathione peroxidase 3): marker, IEP PMID:19426485
- Arid1a (AT-rich interaction domain 1A): implicated via orthology, IEA based on ARID1A (Hsa)
- Foxo3 (forkhead box O3): marker via orthology, IEA based on FOXO3 (Hsa)

Further genes annotated to more specific terms (2):
- Brca2 (BRCA2, DNA repair associated)
- Pole (DNA polymerase epsilon, catalytic subunit)

Disease: endometrial adenocarcinoma
An endometrial carcinoma that derives from epithelial cells of glandular origin.
Identifier: DOID:2870
Synonyms: adenocarcinoma of endometrium; adenocarcinoma of the endometrium; adenocarcinoma of uterus; EEC; endometrial adenoacanthoma; endometrial endometrioid adenocarcinoma
Parent terms: is a adenocarcinoma; is a Endometrioid Carcinomas
Child terms with annotated genes: endometrial serous adenocarcinoma (2)
